Organism: Homo sapiens
Source: Enrichr library BioPlex 2017
Set type: proteins that physically interact with the named protein or belong to its complex
Resource: http://bioplex.hms.harvard.edu/

Genes (11):
ATP6V1G1, BAG4, CFH, CUL3, GPSM1, NEDD9, NUDCD3, PCMT1, SMAP1, SUGT1, UBE2M

Gene list: KLHL18
